Organism: Mus musculus
Source: miEAA, miRBase Seed family mature

microRNAs (2):
mmu-miR-3077-3p, mmu-miR-7661-3p

microRNA set: UGACUCC
